# transmembrane receptor protein serine/threonine kinase activity (GO:0004675)

Organism: Mus musculus
Source: miEAA, GO Annotations indirect mature

microRNAs (23):
mmu-miR-196a-5p mmu-miR-17-5p mmu-miR-7b-5p mmu-miR-210-3p mmu-miR-181a-5p mmu-miR-362-3p mmu-miR-136-5p mmu-miR-425-5p mmu-miR-466i-3p mmu-miR-149-5p mmu-miR-342-3p mmu-miR-145a-5p mmu-miR-24-3p mmu-miR-324-3p mmu-miR-340-5p mmu-miR-9-5p mmu-miR-196b-5p mmu-miR-98-5p mmu-miR-19b-3p mmu-miR-377-3p mmu-miR-329-3p mmu-let-7b-5p mmu-miR-541-5p
